Organism: Homo sapiens
Source: Enrichr library GWAS Catalog 2025
Set type: genes mapped to variants associated with a trait
Resource: https://www.ebi.ac.uk/gwas

Genes (17):
WNT3, CYRIA, CREBBP, RHPN2, FRMD6, TMX1, MAFB, VAX1, PKDCC, MKNK2, IRF6, WNT9B, NTN1, ADCY9, TANC2, PAX7, DCAF4L2

Gene list: NONSYNDROMIC CLEFT LIP WITH OR WO CLEFT PALATE
